Transcription factor: ZIM3 (zinc finger imprinted 3)
Species: Homo sapiens
Database: ChEA3 tissue library, colon
Content: genes co-expressed with the factor in samples of this tissue

Co-expressed genes (300):
HYAL4, ZNF716, RP11-809N15.3, SLC19A4P, ASB18, CCDC27, RP11-1016B18.1, AMD1P4, RP11-15G8.1, P2RX5-TAX1BP3, ZNF843, AP003068.18, YWHAQP5, IL40, PRND, KCNJ14, CFAP299, ZNF99, RP11-354K4.1, RP1-34L19.1, CFAP107, CNDP1, VENTXP4, ZKSCAN3, A2ML1,
RP11-624J6.2, PLA2G4D, SLC36A3, ADGRD2, CYP3A43, MDS2, SLC36A2, AP006285.1, AP006285.2, AC110926.4, RP5-859M6.1, RP11-294O2.1, RBM22P2, DENND2C, ZNF527, KCNA7, C12orf60, CYP1A2, SEC14L6, RP5-1000K24.2, RP11-531F16.3, KIF6, OPRM1, CIMIP5, OR11A1,
CALN1, STMND1, MTO1, RILPL1, CEACAM22P, GYG2P1, ZFP42, RP11-169L17.3, PCDHA4, MORN3, MCF2L2, GLB1L3, CASP14, ZNF667, TCF23, TERB1, CNR2, TCAF2, TMC2, PGBD4, RP1L1, PKD1L2, TMEM78, TNFRSF9, PRDM14,
CACNG8, TTC7B, CYP4F8, RP11-483G21.3, NPFFR1, LCTL, BEND2, PATE2, KIR3DX1, DRC8, TMPRSS11B, CACNA1A, SLC7A14, SSTR2, FAM227A, TOGARAM2, ACOXL, AL354828.1, DNM1P46, PRLHR, CTB-167G5.6, RP11-386I23.1, RP11-402K9.1, SLC1A6, ZNF626,
CA6, RP11-362F19.2, CSMD3, EFCAB6, ZNF445, ZBTB8B, SFTPB, RP11-310N16.1, ZNF382, SAG, CFAP74, CFAP251, IQCF3, RP11-583F2.1, L2HGDH, CFAP97D1, RP11-74M13.4, ADAM32, NEK5, PLA2G2C, PNLIPRP1, C2CD3, GALR1, PCDHA9, FBXO48,
MTCO3P21, HSP90AB7P, SCRG1, PPP5D1P, MGAT4C, RP11-307A17.2, CDH7, ACBD7, FAM153CP, C2orf81, KLRD1, UNC13C, SFT2D3, SHISA9, LIN28A, CCDC38, CCDC122, SCD5, ANKRD7, KCNG4, DMC1, TMEM68, WDR31, GPR137C, SPATA31C1,
CYP27C1, ZNF891, CFAP221, TSPAN10, ZNF493, RP11-231P20.2, SLITRK5, ANGPT4, CPAMD8, HTN1, ZNF225, CCNB3P1, RHD, PCDHGA8, OR7D2, HNRNPA1P54, C2orf92, FAM228B, ORC6, CCDC144A, CFAP69, GNRHR2, ZNF26, PARP15, ZNF713,
NANOGNB, CLN5, SLC35E3, ZNF726, KIN, RAD51D, PLEKHD1, ARHGAP22, RP11-444E17.6, SRD5A1, FAM74A4, PINLYP, OLA1P3, PSPN, FGF13, SPATA31A7, BSND, FBXO15, ZC3H11D, ZNF850, PRR27, TECRL, GRM6, RP11-507M3.1, CHRNB4,
G6PC2, RNF222, CYB5R5, KIAA2012, TMEM213, TBC1D7, WHAMMP2, ZNF90P1, MYCBPAP, AP4S1, GPR82, MYO15A, GSG1, SLC4A5, TPRXL, FLG2, ZFP82, LINC03042, MLANA, CLLU1, INTU, AC017081.1, AC017081.3, AL023875.1, MYLK3,
CRX, USP8, AC111200.2, TRMT9B, ABCC9, POU5F2, PDE11A, DOCK8-AS1, GTF2IP7, RP11-484L7.2, TMEM192, XKR5, NANOG, NXNL2, AC074019.2, ZNF419, CCT6B, ZSCAN30, SLC4A8, CCL16, KYNU, LDHAL6CP, TEX35, CTD-2062F14.2, ZNF774,
ANKRD30B, CYP46A1, ABCB5, AS3MT, HTRA4, HRH4, CDC20B, MOBP, STRC, RP11-346I3.2, IDO2, GOLGA6L22, CFAP92, PDCD6IPP2, RP11-111M22.2, LRTM3, ZNF383, EYS, RFTN2, SPTLC3, AC009060.1, TCTN1, NOX5, ST8SIA5, SPATA6L,
FAM221A, GLIPR1L2, CCDC169, POLN, RP11-586D19.1, SVOP, TPH2, SPACA7, CRPPA, RP5-961K14.2, PXMP4, FRRS1L, ZNF826P, ZNF660, CD300LD, CCDC81, RP11-484L7.1, POTEC, ZNF37BP, NIFKP4, FOXL2NB, FAM9C, RP11-597G23.1, LINC02898, CTD-2554C21.2
